regulation of potassium ion transmembrane transport
Gallus gallus, Gene Ontology annotations

Any process that modulates the frequency, rate or extent of potassium ion transmembrane transport.

Identifier: GO:1901379
Synonyms: regulation of potassium ion membrane transport
Parent terms: is a regulation of potassium ion transport; is a regulation of monoatomic cation transmembrane transport
Regulates: regulates potassium ion transmembrane transport
Child terms with annotated genes: negative regulation of potassium ion transmembrane transport (4); positive regulation of potassium ion transmembrane transport (12); regulation of potassium ion import (6); regulation of potassium ion export across plasma membrane (6)
Aspect: biological process
Evidence codes: IBA biological aspect of ancestor; IEA electronic annotation

Genes annotated directly (6):
- DPP10 (dipeptidyl peptidase like 10): involved in, IBA
- KCNAB1 (potassium voltage-gated channel subfamily A member regulatory beta subunit 1): involved in, IBA
- KCNAB2 (potassium voltage-gated channel subfamily A regulatory beta subunit 2): involved in, IBA; IEA
- KCNIP2 (potassium voltage-gated channel interacting protein 2): involved in, IBA; IEA
- KCNIP3 (potassium voltage-gated channel interacting protein 3): involved in, IBA
- KCNIP4 (potassium voltage-gated channel interacting protein 4): involved in, IBA; IEA

Genes annotated directly: involved in, IEA (10):
KCNH2, KCNE2, KCNG4, YWHAE, KCNS1, KCNE1, CACNA1D, KCNG3, KCNS2, KCNE5

Further genes annotated to more specific terms (11):
- WNK1 (WNK lysine deficient protein kinase 1)
- WNK4 (WNK lysine deficient protein kinase 4)
- DLG1 (discs large MAGUK scaffold protein 1)
- ATP1B1 (ATPase Na+/K+ transporting subunit beta 1)
- CAV1 (caveolin 1)
- ATP1B3 (ATPase Na+/K+ transporting subunit beta 3)
- NEDD4 (NEDD4 E3 ubiquitin protein ligase)
- WNK2 (WNK lysine deficient protein kinase 2)
- KCNQ1 (potassium voltage-gated channel subfamily Q member 1)
- FHL1 (four and a half LIM domains 1)
- AKAP6 (A-kinase anchoring protein 6)
